Organism: Mus musculus
Source: Alliance of Genome Resources curated wild-type expression
Aspect: anatomical structure

Genes expressed here (137):
- Adamts16 (ADAM metallopeptidase with thrombospondin type 1 motif 16): (TS17, RNA in situ) PMID:29625437
- Adgrv1 (adhesion G protein-coupled receptor V1): (TS15, RNA in situ) PMID:11606593
- Atp1a3 (ATPase, Na+/K+ transporting, alpha 3 polypeptide): (TS17, RNA in situ) PMID:8203495
- B130021B11Rik (RIKEN cDNA B130021B11 gene): (TS20, RNA in situ) PMID:19449303
- Bmp4 (bone morphogenetic protein 4): (TS19, RNA in situ) PMID:9056639
- Bmp7 (bone morphogenetic protein 7): (TS15, RNA in situ) PMID:9056639; (TS19, RNA in situ) PMID:9056639
- Bmpr1b (bone morphogenetic protein receptor, type 1B): (TS15, RNA in situ) PMID:9851982; (TS18, RNA in situ) PMID:9851982; 1 more
- Capn10 (calpain 10): (TS15, immunohistochemistry) PMID:12634108
- Casq2 (calsequestrin 2): (TS17, RNA in situ) PMID:31638440
- Cdh6 (cadherin 6): (TS15, RNA in situ) PMID:9126293; (TS20, RNA in situ) PMID:9126293
- Chd7 (chromodomain helicase DNA binding protein 7): (TS20, immunohistochemistry) PMID:26670829; (TS17, immunohistochemistry) PMID:26670829; 1 more
- Cntn2 (contactin 2): (TS20, immunohistochemistry) PMID:8089271; (TS21, immunohistochemistry) PMID:8089271
- Crabp1 (cellular retinoic acid binding protein I): (TS20, immunohistochemistry) PMID:8393814
- Crabp2 (cellular retinoic acid binding protein II): (TS20, RNA in situ) PMID:1333403
- Ctsb (cathepsin B): (TS18, RNA in situ) PMID:21648018; (TS20, RNA in situ) PMID:21648018
- Ctsd (cathepsin D): (TS20, RNA in situ) PMID:21648018; (TS22, RNA in situ) PMID:21648018; 1 more
- Daam1 (dishevelled associated activator of morphogenesis 1): (TS15, RNA in situ) PMID:25540130
- Dag1 (dystroglycan 1): (TS17, immunohistochemistry) PMID:17676646; (TS19, immunohistochemistry) PMID:17676646
- Dclk1 (doublecortin-like kinase 1): (TS21, immunohistochemistry) PMID:18231966
- Dcx (doublecortin): (TS21, immunohistochemistry) PMID:18231966
- Dlx2 (distal-less homeobox 2): (TS17, immunohistochemistry) PMID:7965042
- Dmrta2 (doublesex and mab-3 related transcription factor like family A2): (TS17, RNA in situ) PMID:21576465; (TS15, RNA in situ) PMID:22923088
- Dtna (dystrobrevin alpha): (TS19, immunohistochemistry) PMID:15261837
- Eaf2 (ELL associated factor 2): (TS20, RNA in situ) PMID:14517999
- Edn1 (endothelin 1): (TS20, RNA in situ) PMID:8575440
- Epha7 (Eph receptor A7): (TS15, RNA in situ) PMID:11403717
- Ephb2 (Eph receptor B2): (TS16, RNA in situ) PMID:7947319; (TS15, immunohistochemistry) PMID:8134103
- Ephb4 (Eph receptor B4): (TS15, RNA in situ) PMID:11403717
- Eya1 (EYA transcriptional coactivator and phosphatase 1): (TS22, RNA in situ) PMID:9006082; (TS20, RNA in situ) PMID:9006082; 1 more
- Fat1 (FAT atypical cadherin 1): (TS17, RNA in situ) PMID:30862798
- Fat4 (FAT atypical cadherin 4): (TS17, RNA in situ) PMID:30862798
- Fgf15 (fibroblast growth factor 15): (TS21, RNA in situ) PMID:12915315
- Fgf8 (fibroblast growth factor 8): (TS20, RNA in situ) PMID:7768185; (TS17, RNA in situ) PMID:12435361; 1 more
- Fgf9 (fibroblast growth factor 9): (TS16, RNA in situ) PMID:11748141
- Fgfr1 (fibroblast growth factor receptor 1): (TS24, immunohistochemistry) PMID:12209838; (TS21, immunohistochemistry) PMID:12209838; 2 more
- Foxd1 (forkhead box D1): (TS15, RNA in situ) PMID:7815060; (TS17, RNA in situ) PMID:7815060
- Foxf1 (forkhead box F1): (TS20, knock-in reporter) PMID:12711542
- Foxg1 (forkhead box G1): (TS17, RNA in situ) PMID:8575293; (TS19, RNA in situ) PMID:9886035
- Fras1 (Fraser extracellular matrix complex subunit 1): (TS20, immunohistochemistry) PMID:24101214
- Fscn1 (fascin actin-bundling protein 1): (TS20, RNA in situ) PMID:15465486
- Fstl1 (follistatin-like 1): (TS20, RNA in situ) PMID:17129766
- Fus (fused in sarcoma): (TS17, RNA in situ) PMID:12950080
- Fzd1 (frizzled class receptor 1): (TS19, RNA in situ) PMID:18364260
- Fzd3 (frizzled class receptor 3): (TS19, RNA in situ) PMID:18364260
- Fzd5 (frizzled class receptor 5): (TS15, RNA in situ) PMID:18489003; (TS17, RNA in situ) PMID:18489003; 3 more
- Fzd8 (frizzled class receptor 8): (TS19, RNA in situ) PMID:18364260
- Gja1 (gap junction protein, alpha 1): (TS20, immunohistochemistry) PMID:1315676; (TS18, immunohistochemistry) PMID:1315676; 1 more
- Gjd2 (gap junction protein, delta 2): (TS15, RNA in situ) PMID:11117498
- Gli1 (GLI-Kruppel family member GLI1): (TS17, RNA in situ) PMID:31638440; (TS22, RNA in situ) PMID:8150204
- Gli2 (GLI-Kruppel family member GLI2): (TS22, RNA in situ) PMID:8150204; (TS17, immunohistochemistry) PMID:19505455
- Gli3 (GLI-Kruppel family member GLI3): (TS17, RNA in situ) PMID:12435361; (TS22, RNA in situ) PMID:8150204; 1 more
- Glis3 (GLIS family zinc finger 3): (TS17, RNA in situ) PMID:14500813
- Gpc4 (glypican 4): (TS15, RNA in situ) PMID:25540130; (TS16, RNA in situ) PMID:15830372; 1 more
- Gsx1 (GS homeobox 1): (TS21, RNA in situ) PMID:8589431
- Gtf2ird1 (general transcription factor II I repeat domain-containing 1): (TS15, immunohistochemistry) PMID:12971990
- Hat1 (histone aminotransferase 1): (TS23, RNA in situ) PMID:21267068
- Hcn4 (hyperpolarization-activated, cyclic nucleotide-gated K+ 4): (TS16, RNA in situ) PMID:14643687
- Hes6 (hairy and enhancer of split 6): (TS19, RNA in situ) PMID:11044617; (TS17, RNA in situ) PMID:11044617
- Hr (Hr, lysine demethylase and nuclear receptor corepressor): (TS24, RNA in situ) PMID:10536052
- Hs6st2 (heparan sulfate 6-O-sulfotransferase 2): (TS17, RNA in situ) PMID:15499561; (TS15, RNA in situ) PMID:15499561
- Id4 (inhibitor of DNA binding 4): (TS20, RNA in situ) PMID:7547505
- Itga6 (integrin alpha 6): (TS20, RNA in situ) PMID:8573717
- Kat5 (K(lysine) acetyltransferase 5): (TS20, RNA in situ) PMID:17517537; (TS15, RNA in situ) PMID:17517537
- Kat8 (K(lysine) acetyltransferase 8): (TS16, RNA in situ) PMID:17517537; (TS20, RNA in situ) PMID:17517537
- Kctd11 (potassium channel tetramerisation domain containing 11): (TS15, RNA in situ) PMID:12186855
- Krt18 (keratin 18): (TS23, RNA in situ) PMID:21267068
- L1cam (L1 cell adhesion molecule): (TS21, immunohistochemistry) PMID:8875322; (TS21, immunohistochemistry) PMID:7514428; 3 more
- Lama1 (laminin, alpha 1): (TS17, immunohistochemistry) PMID:17676646; (TS19, immunohistochemistry) PMID:17676646
- Lama5 (laminin, alpha 5): (TS23, RNA in situ) PMID:21267068
- Lef1 (lymphoid enhancer binding factor 1): (TS17, RNA in situ) PMID:31638440
- Lhx2 (LIM homeobox protein 2): (TS19, RNA in situ) PMID:10051612; (TS17, RNA in situ) PMID:19146846; 1 more
- Lingo1 (leucine rich repeat and Ig domain containing 1): (TS22, immunohistochemistry) PMID:30201307; (TS23, immunohistochemistry) PMID:30201307
- Lpar4 (lysophosphatidic acid receptor 4): (TS20, RNA in situ) PMID:20713964
- Lrrk1 (leucine-rich repeat kinase 1): (TS16, RNA in situ) PMID:23675505
- Mab21l1 (mab-21-like 1): (TS15, RNA in situ) PMID:10349626
- Meis2 (Meis homeobox 2): (TS15, RNA in situ) PMID:9337137
- Mirlet7d (microRNA let7d): (TS24, RNA in situ) PMID:31653921; (TS21, RNA in situ) PMID:31653921; 1 more
- Ncan (neurocan): (TS22, immunohistochemistry) PMID:15283989; (TS23, immunohistochemistry) PMID:15283989; 1 more
- Nefh (neurofilament, heavy polypeptide): (TS21, immunohistochemistry) PMID:10864954; (TS20, immunohistochemistry) PMID:10864954
- Nes (nestin): (TS15, immunohistochemistry) PMID:10842089; (TS20, immunohistochemistry) PMID:10842089; 2 more
- Ngfr (nerve growth factor receptor (TNFR superfamily, member 16)): (TS22, immunohistochemistry) PMID:30201307; (TS21, immunohistochemistry) PMID:30201307; 1 more
- Notch1 (notch 1): (TS19, immunohistochemistry) PMID:17685488
- Nr2f1 (nuclear receptor subfamily 2, group F, member 1): (TS17, RNA in situ) PMID:8183930; (TS19, RNA in situ) PMID:8183930
- Nr2f2 (nuclear receptor subfamily 2, group F, member 2): (TS19, RNA in situ) PMID:8183930; (TS17, RNA in situ) PMID:8183930
- Ntn1 (netrin 1): (TS19, immunohistochemistry) PMID:9331350; (TS20, immunohistochemistry) PMID:31162046; 4 more
- Or52e19b (olfactory receptor family 52 subfamily E member 19B): (TS19, immunohistochemistry) PMID:26116001; (TS20, immunohistochemistry) PMID:26116001
- Otp (orthopedia homeobox): (TS20, RNA in situ) PMID:7913821
- Otx1 (orthodenticle homeobox 1): (TS20, RNA in situ) PMID:11493524; (TS16, RNA in situ) PMID:8101484
- Otx2 (orthodenticle homeobox 2): (TS21, immunohistochemistry) PMID:9753681; (TS16, RNA in situ) PMID:8101484
- P2rx5 (purinergic receptor P2X, ligand-gated ion channel, 5): (TS19, immunohistochemistry) PMID:23271560
- Pax2 (paired box 2): (TS18, RNA in situ) PMID:11493524; (TS18, RNA in situ) PMID:1977575; 35 more
- Pax6 (paired box 6): (TS15, RNA in situ) PMID:1687460; (TS17, RNA in situ) PMID:9169845; 1 more
- Pdgfa (platelet derived growth factor, alpha): (TS17, RNA in situ) PMID:1451656; (TS19, RNA in situ) PMID:1451656
- Plxnb1 (plexin B1): (TS22, RNA in situ) PMID:15661641
- Plxnb2 (plexin B2): (TS22, RNA in situ) PMID:15661641
- Pou4f2 (POU domain, class 4, transcription factor 2): (TS21, knock-in reporter) PMID:31197108
- Prdm16 (PR domain containing 16): (TS17, RNA in situ) PMID:19853285
- Ptch1 (patched 1): (TS17, RNA in situ) PMID:31638440
- Ptprm (protein tyrosine phosphatase receptor type M): (TS20, knock-in reporter) PMID:12895029
- Ptprz1 (protein tyrosine phosphatase receptor type Z, polypeptide 1): (TS23, immunohistochemistry) PMID:15283989; (TS22, immunohistochemistry) PMID:15283989; 1 more
- Rax (retina and anterior neural fold homeobox): (TS15, RNA in situ) PMID:9096350
- Rdh5 (retinol dehydrogenase 5): (TS18, RNA in situ) PMID:9539749; (TS16, RNA in situ) PMID:9539749
- Rflna (refilin A): (TS20, RNA in situ) PMID:15661651
- Rfx4 (regulatory factor X, 4 (influences HLA class II expression)): (TS20, RNA in situ) PMID:12925582; (TS17, RNA in situ) PMID:12925582
- Ric8a (RIC8 guanine nucleotide exchange factor A): (TS20, knock-in reporter) PMID:12971991
- Robo1 (roundabout guidance receptor 1): (TS17, RNA in situ) PMID:17826360
- Sgpl1 (sphingosine phosphate lyase 1): (TS20, immunohistochemistry) PMID:23041657
- Six3 (sine oculis-related homeobox 3): (TS21, RNA in situ) PMID:8575305; (TS21, RNA in situ) PMID:10473118; 3 more
- Six6 (sine oculis-related homeobox 6): (TS21, RNA in situ) PMID:10381575; (TS21, RNA in situ) PMID:10473118; 2 more
- Slit2 (slit guidance ligand 2): (TS20, RNA in situ) PMID:10864954; (TS21, RNA in situ) PMID:10864954
- Smad1 (SMAD family member 1): (TS17, immunohistochemistry) PMID:19505455
- Smoc1 (SPARC related modular calcium binding 1): (TS17, RNA in situ) PMID:21194678
- Sox6 (SRY (sex determining region Y)-box 6): (TS17, RNA in situ) PMID:7567444
- Sox9 (SRY (sex determining region Y)-box 9): (TS17, immunohistochemistry) PMID:27616714
- Spred2 (sprouty-related EVH1 domain containing 2): (TS19, knock-in reporter) PMID:20882678
- Stat3 (signal transducer and activator of transcription 3): (TS20, immunohistochemistry) PMID:15366002
- Stra6 (stimulated by retinoic acid gene 6): (TS20, RNA in situ) PMID:9203140; (TS17, RNA in situ) PMID:9203140
- Tacc3 (transforming, acidic coiled-coil containing protein 3): (TS23, RNA in situ) PMID:21267068
- Tcf7l2 (transcription factor 7 like 2, T cell specific, HMG box): (TS21, RNA in situ) PMID:21856776
- Tgfbi (transforming growth factor, beta induced): (TS25, RNA in situ) PMID:12963107
- Tgif2 (TGFB-induced factor homeobox 2): (TS20, RNA in situ) PMID:15749073
- Timeless (timeless circadian clock 1): (TS16, immunohistochemistry) PMID:12950082
- Tmsb4x (thymosin, beta 4, X chromosome): (TS15, RNA in situ) PMID:7739809
- Traf6 (TNF receptor-associated factor 6): (TS16, RNA in situ) PMID:11007897
- Ttc3 (tetratricopeptide repeat domain 3): (TS18, RNA in situ) PMID:10473140
- Tubb3 (tubulin, beta 3 class III): (TS19, immunohistochemistry) PMID:23271560; (TS19, immunohistochemistry) PMID:15514979; 3 more
- Vax1 (ventral anterior homeobox 1): (TS22, RNA in situ) PMID:10421837; (TS17, RNA in situ) PMID:9636075; 6 more
- Vax2 (ventral anterior homeobox 2): (TS20, RNA in situ) PMID:10485894; (TS15, RNA in situ) PMID:10421837
- Wnt2b (wingless-type MMTV integration siteWNT): (TS19, RNA in situ) PMID:11507767
- Wnt7b (WNT family member 7B): (TS15, RNA in situ) PMID:8275860
- Yap1 (yes-associated protein 1): (TS17, immunohistochemistry) PMID:24462371; (TS17, immunohistochemistry) PMID:27616714
- Zbtb16 (zinc finger and BTB domain containing 16): (TS15, RNA in situ) PMID:7623123
- Zfp503 (zinc finger protein 503): (TS17, RNA in situ) PMID:19171890
- Zic1 (zinc finger protein of the cerebellum 1): (TS17, RNA in situ) PMID:31638440; (TS20, RNA in situ) PMID:31638440
- Zic2 (zinc finger protein of the cerebellum 2): (TS17, immunohistochemistry) PMID:12799086; (TS20, RNA in situ) PMID:15736266; 2 more
- Zic3 (zinc finger protein of the cerebellum 3): (TS17, RNA in situ) PMID:31638440
- Zic5 (zinc finger protein of the cerebellum 5): (TS20, RNA in situ) PMID:15736266

Further genes annotated to more specific terms (6):
- Dlk1 (delta like non-canonical Notch ligand 1)
- Dcc (DCC netrin 1 receptor)
- Adamts15 (ADAM metallopeptidase with thrombospondin type 1 motif 15)
- Gfap (glial fibrillary acidic protein)
- Ptn (pleiotrophin)
- Crym (crystallin, mu)

Structure: optic stalk
Identifier: EMAPA:16678
Parent terms: part of eye; part of optic nerve
Child terms with annotated genes: optic fissure (7); optic disc (16)
